Organism: Homo sapiens
Source: Enrichr library ENCODE and ChEA Consensus TFs from ChIP-X
Set type: target genes near binding peaks of a transcription factor in ChIP experiments

Genes (316):
ABCA5, ABCC2, ACP2, ADGRG6, AFMID, AGA, AHCY, AKAP1, AKAP19, ALDH16A1, ALDH6A1, ANKRD1, AP4M1, ARNT, ARRB2, ARSB, ATF2, ATF6, ATF7IP, ATP1A1-AS1, ATRX, B4GALT1, BIRC2, BLTP3A, BLTP3B,
BNIP5, BTD, C11orf24, C17orf58, C18orf63, C5orf15, CA8, CASD1, CASTOR3P, CBX2, CCDC90B, CCL16, CCND3, CCNE2, CD302, CDC37L1, CEACAM18, CFLAR, CHI3L2, CITED2, CLGN, CNOT8, CNPPD1, COA6, COG3,
CPOX, CRK, CTDSP2, CXCL17, CXCL2, CYP4F11, CYP4F12, DAGLA, DAPK3, DCUN1D1, DDI2, DHCR24, DHRS3, DHX32, DNAJB3P, DNAJC25, DNAJC25-GNG10, DNMBP, DUSP1, DUSP10, DUSP14, DUSP16, DUSP6, EAPP, EFL1,
EFNA1, EGLN1, EGOT, ELOF1, ENOX2, EPC2, EPS15, EPS8L2, ERRFI1, ESYT1, ETV4, ETV5, EXPH5, F2, F7, FAM53C, FBXL18, FCHO2, FGA, FGL1, FIGN, FOXA2, FOXP1, FOXP2, FOXQ1,
FRAT1, FUT5, FYB2, G2E3, GRB7, GUSBP2, H2AC15, H2BC15, H4C3, HACL1, HAVCR1, HBP1, HEATR5A, HELZ, HERPUD1, HES1, HEXIM1, HID1, HIPK1, HIVEP2, HNF1A, HOXD1, HTATSF1, HTR3B, ID2,
IFT20, IFT46, INO80D, INTS1, ITGB5, JADE2, JUNB, KCTD3, KDM6A, KIF9, KIZ, KLF5, KLF6, KLF7, KLF9, KLHL18, KLHL5, KRT18, KRT8, LARP4, LDLR, LEO1, LFNG, LGALS17A, LGALS8,
LGALS8-AS1, LIMS1, LIN52, LINC00240, LINC00261, LINC00862, LNPEP, LOC100286922, LOC145837, LRP5, LSR, LURAP1L, MACROD1, MAML3, MARCKS, MCM7, MDM2, MED13L, MIR3148, MIR3193, MIR375, MIR4729, MIR4756, MIR548H2, MIR663A,
MIR933, MIS18BP1, MISP, MRPL23-AS1, MRPS23, MSH2, MT2A, MTMR14, MTVR2, MYADM, NAA20, NEDD4L, NEMP1, NFATC2, NGEF, NR0B2, NR1H3, NR2F1, NR2F2, NSD3, OGA, OSBPL6, OTUD7B, PA2G4P4, PART1,
PCMTD1, PDE4D, PDZD7, PEX13, PHAF1, PHF8, PHLDB2, PHLPP1, PIH1D1, PIK3CA, PKDCC, PLOD2, PLXNB1, PPP1CB, PPP1R15A, PRKCD, PSME4, PTPRH, PUS10, RAB11B, RASA4CP, RASSF10, RBM39, REEP4, RETREG2,
RFFL, RIBC2, RICTOR, RIF1, RIN2, RIPK4, RNF213, RNF43, RPH3AL, S100P, SARM1, SAXO2, SELENOP, SEMA4G, SERPINA6, SERPINE1, SFXN3, SGPP1, SKIDA1, SLC17A5, SLC29A3, SLC35D1, SLC45A4, SLC7A6, SMARCA1,
SMC1B, SMIM19, SNX16, SOS1, SOX12, SPACA5, SPART-AS1, SPATA2, SRI, SRPK1, STAG2, STK35, STRN, TAF8, TANK, TBL1X, TBX4, TCP11L2, TFF3, TGFBR2, TIA1, TIMM13, TK1, TLE1, TM4SF1,
TMEM123, TMEM140, TMEM205, TMEM98, TNFAIP1, TP53INP2, TPCN1, TPRG1L, TRAPPC12, TRIB1, TRIM34, TRIM44, TRMT61A, TSPAN33, TSPAN8, TTC32, UBALD1, UBALD2, UBE2E1, UBE2K, UGT2B11, UGT2B7, VAMP5, VASN, VNN3P,
VTN, WDR48, XPO7, XRN1, YAE1, YAP1, YIPF4, YTHDC1, ZBTB10, ZBTB2, ZDHHC2, ZNF148, ZNF182, ZNF250, ZNF282, ZNF775

Set: FOXA2_ENCODE
